Organism: Homo sapiens
Source: CellMarker 2.0
Tissue: Anogenital tract
Condition: normal

Marker genes (4):
- CD207 (CD207 molecule): review (PMID 31156637)
- CD1A (CD1a molecule): review (PMID 31156637)
- HLA-DR: review (PMID 31156637)
- ITGAX (integrin subunit alpha X): review (PMID 31156637)

Cell type: Vaginal Epidermal Dendritic Cell (VEDC), Anogenital tract
Papers: Human Dendritic Cell Subsets, Ontogeny, and Impact on HIV Infection. Frontiers in immunology 2019 (PMID 31156637)
